Organism: Homo sapiens
Source: miEAA, miRTarBase mature

microRNAs (1):
- hsa-miR-10a-5p

microRNA set: SHBG
